Clethrionomys gapperi: curated Gene Ontology annotations
Source: UniProt-GOA
Evidence codes: ISS sequence or structural similarity

mitochondrial inner membrane (cellular component, GO:0005743)
- MT-CYB (Cytochrome b): located in, ISS
